# centroid velocity variant

Organism: Caenorhabditis elegans
Source: WormBase phenotype annotations

Animals exhibit variations in the translocation of the mean position of the rear two-thirds (centroid position) of the animal over time, from that observed for control animals.

Genes whose perturbation gives this phenotype (1):
- pdf-1 (Pigment dispersing factor homolog pdf-1): (allele) WBPaper00031656

Identifier: WBPhenotype:0001717
Parent terms: is a velocity of movement variant
